Organism: Homo sapiens
Source: Enrichr library BioPlex 2017
Set type: proteins that physically interact with the named protein or belong to its complex
Resource: http://bioplex.hms.harvard.edu/

Genes (17):
COMTD1, DDX23, ELAVL2, GINM1, HDAC11, JMJD6, MXD3, PNKD, PRPF19, RSRC1, SNRNP40, SNRPE, SNRPF, SNRPG, SNRPN, TPTE2, TSSC4

Gene set: TFIP11
